Organism: Gallus gallus
Source: miRDB v6.0
Method: targets predicted by MirTarget, scored from 50 to 100; a score above 80 is most likely real

Predicted targets, score 80 to 90 (30):
CFAP221, FBXL3, ELFN1, TSLIG3A, UBN2, LOC107049024, TPPNR1L, PHLPP1, FBN3, SH3GLB2, MON2, ADCY1, WISP2, PCDHGC3, CPEB3, PDGFRL, CDAN1, POU2AF1, C20H20ORF24, DDX6, NUP210, SRSF5, MARK3, CLDN8, SELENOO,
OSR2, VPS37B, FOPNL, PLS3, AHCYL2

Predicted targets, score 90 to 100 (8):
- GNB5 (G protein subunit beta 5)
- WASF3 (WASP family member 3)
- PRPF6 (pre-mRNA processing factor 6)
- SPIN1L (spindlin 1 like)
- IFT81 (intraflagellar transport 81)
- KLHL29 (kelch like family member 29)
- SEC14L1 (SEC14 like lipid binding 1)
- FOXK1 (forkhead box K1)

Transcript models since retired from RefSeq, score 80 or more (12):
- XM_015281412
- XM_015282957
- XM_015283108
- XM_015283863
- XM_015285053
- XM_015285054
- XM_015285055
- XM_015285688
- XM_015293379
- XM_015296445
- XM_015298004
- XM_015300449

microRNA: gga-miR-6593-3p
